Regulon: AGL13 binding targets
Species: Arabidopsis thaliana
Database: Plant Cistrome DAP-seq (O'Malley et al. 2016)
Family: MADS
Product: AGAMOUS-like 13
GEO sample: GSM1925393
Assay: DAP-seq on native, methylated leaf genomic DNA
Peaks: 277
Target rule: peak summit from 1,000 bp upstream to 200 bp downstream of the gene start

Genes with a peak near their start (115):
TUB4, AT1G10745, FUS3, SPX3, AT2G01020, HOL2, AT2G01021, NCS1, SWP, AT2G46995, AT3G03420, AT5G64110, SAT32, PUM8, FHY3, AT3G17100, AT4G39040, CYC3B, AT5G24710, MIR390a, GRP2B, AT1G22180, AT2G43930, AT4G22212, MYB57,
AGO3, AT5G10745, UNE2, AT5G10740, AT4G31960, SHP2, BGLU44, AT2G32550, CCR1, CYP90D1, ASB1, AT1G30240, LIP1, KUP10, YUC2, AT5G10340, CYP81D5, AT5G07160, UXS5, UMAMIT31, AT3G58690, AT4G09100, KCR1, ORP4B, AT3G19680,
AGL20, AT5G40660, AT5G11310, AT2G45126, ATE1, UBP10, AT3G17490, AT3G41979, AT4G35837, CIL, RHD4, DEG3, AT3G45673, MPK7, UBQ9, AT1G32600, AT3G03410, AT5G35090, AT3G44810, AT5G41380, PR5, PLPB, TPS9, AT3G48790, AT3G11760,
AT5G44345, SAH7, AT3G28715, AT4G25845, NIP1;2, AT1G05950, PDK, AT5G06060, AT3G62840, 4CL1, AT1G64870, AT4G35840, AT1G12170, AT3G14067, AP3, AT1G12180, AT2G01023, TGG1, AT1G05030, HDG3, CRF11, RALFL21, AT2G39640, UMAMIT6, AT3G03405,
AT3G07840, AT5G40670, AT3G22180, AT1G18060, SVR7, ATG18C, PHO1, JAL31, AT5G05720, AGL38, ASN1, AT1G44010, AT3G11325, BOP2, AT1G68600
